GO term: epithelial tube morphogenesis
Species: Sus scrofa
Database: Gene Ontology annotations
Description: The process in which the anatomical structures of a tube are generated and organized from an epithelium. Epithelial tubes transport gases, liquids and cells from one site to another and form the basic structure of many organs and tissues, with tube shape and organization varying from the single-celled excretory organ in Caenorhabditis elegans to the branching trees of the mammalian kidney and insect tracheal system.
Identifier: GO:0060562
Parent terms: is a morphogenesis of an epithelium; is a tube morphogenesis
Child terms with annotated genes: embryonic heart tube morphogenesis (20); branching morphogenesis of an epithelial tube (32); mammary gland duct morphogenesis (3); endothelial tube morphogenesis (2); renal tubule morphogenesis (27); otic vesicle morphogenesis (1); metanephric tubule morphogenesis (5); epithelial tube formation (24); nephric duct morphogenesis (3)
Aspect: biological process
Evidence codes: IEA electronic annotation

Genes annotated directly (3):
- KDR (kinase insert domain receptor): involved in, IEA
- SLIT2 (slit guidance ligand 2): involved in, IEA
- LOC106504268 (protein kinase cAMP-dependent X-linked catalytic subunit): involved in, IEA

Further genes annotated to more specific terms (80):
SCRIB, SEMA4C, NRARP, LHX1, TCF21, CCDC40, SOX17, VANGL2, RASIP1, MKS1, BMP7, LGR4, DVL1, NPHP3, IRX1, FUZ, FOXD1, WT1, KIF26B, FGF1, LRP2, SEMA3E, APLNR, CTSZ, PAX2,
BMP4, GREM1, OSR1, CTSH, MTHFD1L, TGFB1, PHACTR4, HES5, NKX2-1, TMEM59L, EDNRA, GATA4, NOTCH1, PKD2, VEGFA, IRX2, CELSR1, MET, FGF10, GDF2, FOXH1, DEAF1, DLL1, VASP, TIE1,
PKD1, TRAF6, RALA, SFRP2, WNT11, HS3ST3B1, DVL2, GATA3, EPHA2, IRX3, WNK4, PRICKLE1, ENG, CTNNB1, IHH, DNAAF1, MEF2C, PLXNB2, HES1, MESP1, SOX9, SMO, COL4A1, ASB2, TBX20,
MMP14, PERP, HS3ST3A1, GDNF, DLL4
